Organism: Danio rerio
Source: FishEnrichr library GO Biological Process GeneRIF
Set type: genes linked to the term through PubMed papers that mention both

Genes (12):
- ly86 (lymphocyte antigen 86)
- mir146a (microRNA 146a)
- cd180 (CD180 molecule)
- ticam1 (TIR domain containing adaptor molecule 1)
- myd88 (MYD88 innate immune signal transduction adaptor)
- tlr5b (toll-like receptor 5b)
- dre-mir-146b-1 (microRNA 146b-1)
- tlr2 (toll-like receptor 2)
- traf6 (TNF receptor-associated factor 6)
- tlr3 (toll-like receptor 3)
- tlr7 (toll-like receptor 7)
- rigi (RNA sensor RIG-I)

Gene list: regulation of toll-like receptor signaling pathway (GO:0034121)
